Set: PMC5731897-oncotarget-08-101572-s004.xlsx-Sheet1-Supplementary Table S3 List Of The 100 Most Up-Regulated Genes On DNA Damage And Silencing PLAUR
Species: Homo sapiens
Database: Enrichr library Rummagene signatures
Study: PMC5731897
Set type: gene sets mined from supplementary tables of open-access papers
Resource: https://rummagene.com/

Labelled up (70):
- TMEM198 (transmembrane protein 198)
- SMPD3 (sphingomyelin phosphodiesterase 3)
- STMN3 (stathmin 3)
- USP48 (ubiquitin specific peptidase 48)
- CCN4 (cellular communication network factor 4)
- PIN4 (peptidylprolyl cis/trans isomerase, NIMA-interacting 4)
- HAS2 (hyaluronan synthase 2)
- WIPF1 (WAS/WASL interacting protein family member 1)
- EDN1 (endothelin 1)
- MAPK1 (mitogen-activated protein kinase 1)
- GANAB (glucosidase II alpha subunit)
- ROR1 (ROR family WNT receptor 1)
- PRKCE (protein kinase C epsilon)
- PPM1E (protein phosphatase, Mg2+/Mn2+ dependent 1E)
- MMP21 (matrix metallopeptidase 21)
- LYPLAL1 (lysophospholipase like 1)
- CDK14 (cyclin dependent kinase 14)
- SCG2 (secretogranin II)
- ADM (adrenomedullin)
- SNRPE (small nuclear ribonucleoprotein polypeptide E)
- WDR33 (WD repeat domain 33)
- RAB14 (RAB14, member RAS oncogene family)
- NRP1 (neuropilin 1)
- G3BP2 (G3BP stress granule assembly factor 2)
- TMEM145 (transmembrane protein 145)
- MMP24 (matrix metallopeptidase 24)
- SAT1 (spermidine/spermine N1-acetyltransferase 1)
- CYP1B1 (cytochrome P450 family 1 subfamily B member 1)
- AK2 (adenylate kinase 2)
- ZNF202 (zinc finger protein 202)
- SIRAL2 (SIR2 antiphage like 2)
- UBXN10 (UBX domain protein 10)
- FAM209B (family with sequence similarity 209 member B)
- PDLIM5 (PDZ and LIM domain 5)
- HRH1 (histamine receptor H1)
- RUNX1 (RUNX family transcription factor 1)
- SCAF11 (SR-related CTD associated factor 11)
- FNBP1 (formin binding protein 1)
- PHF20L1 (PHD finger protein 20 like 1)
- ABCD3 (ATP binding cassette subfamily D member 3)
- NOLC1 (nucleolar and coiled-body phosphoprotein 1)
- COBL (cordon-bleu WH2 repeat protein)
- ZSCAN25 (zinc finger and SCAN domain containing 25)
- ZNF267 (zinc finger protein 267)
- RPS14 (ribosomal protein S14)
- ACTG2 (actin gamma 2, smooth muscle)
- ADAMTS6 (ADAM metallopeptidase with thrombospondin type 1 motif 6)
- PDCD1LG2 (programmed cell death 1 ligand 2)
- TRIM11 (tripartite motif containing 11)
- LHFPL4 (LHFPL tetraspan subfamily member 4)
- FAM209A (family with sequence similarity 209 member A)
- CPLX1 (complexin 1)
- STX12 (syntaxin 12)
- FHL2 (four and a half LIM domains 2)
- ARHGEF9 (Cdc42 guanine nucleotide exchange factor 9)
- MIMS2 (mitochondrial inner membrane structural 2)
- ZMYM5 (zinc finger MYM-type containing 5)
- PTPN2 (protein tyrosine phosphatase non-receptor type 2)
- GARNL3 (GTPase activating Rap/RanGAP domain like 3)
- SYNCRIP (synaptotagmin binding cytoplasmic RNA interacting protein)
- DNMT3A (DNA methyltransferase 3 alpha)
- GATAD2A (GATA zinc finger domain containing 2A)
- CEMIP (cell migration inducing hyaluronidase 1)
- DCP2 (decapping mRNA 2)
- GOLGA7B (golgin A7 family member B)
- TPM4 (tropomyosin 4)
- DCSTAMP (dendrocyte expressed seven transmembrane protein)
- DDX31 (DEAD-box helicase 31)
- MSI2 (musashi RNA binding protein 2)
- STRA8 (stimulated by retinoic acid 8)
